Organism: Homo sapiens
Source: Human Phenotype Ontology gene annotations

Genes with this phenotype in their diseases (6):
- PTPN22 (protein tyrosine phosphatase non-receptor type 22): Giant cell arteritis (ORPHA:397, frequent)
- ITGB2 (integrin subunit beta 2): leukocyte adhesion deficiency 1 (OMIM:116920, 1/1)
- HLA-B (major histocompatibility complex, class I, B): Giant cell arteritis (ORPHA:397, frequent)
- MEFV (MEFV innate immunity regulator, pyrin): Familial Mediterranean fever (ORPHA:342, frequent)
- HLA-DRB1 (major histocompatibility complex, class II, DR beta 1): Giant cell arteritis (ORPHA:397, frequent)
- P4HA2 (prolyl 4-hydroxylase subunit alpha 2): Giant cell arteritis (ORPHA:397, frequent)

Phenotype: Hyperfibrinogenemia
Increased concentration of fibrinogen in the blood.
Identifier: HP:0011899
Parent terms: is a Abnormality of circulating fibrinogen
